Organism: Homo sapiens
Source: Harmonizome dataset Allen Brain Atlas Prenatal Human Brain Tissue Gene Expression Profiles
Set type: tissue
Association: gene-tissue associations by differential expression of gene across tissues
Measurement: gene expression by microarray

High expression (1641):
CD27-AS1, IHO1, GNAT1, FCRL5, LINC00661, GGT8P, ARSF, LOC155060, ACBD4, OR7D2, RASD1, CCSER1, C1QTNF2, ALDH1L2, SH3RF3-AS1, CCDC163, ZNF25, PCDH20, AKAP13, CAMSAP1, CDKL4, NKRF, CEP85L, CDK13, PCDHAC1,
ZNF182, KCNH8, ZNF608, TARS2, ZBTB20, FUT5, PCBP1-AS1, ACOX1, LSM12, CYP4B1, MBOAT2, NRP1, DISP2, PPP2R2B, KLHDC8A, MIDEAS, NOP14, C1QC, DAPK2, HPCA, DEFB128, SORT1, OR8U9, CCND3, TEX13B,
TBC1D19, USP20, NUTM1, ABCA3, SH3RF3, ZNF107, OPHN1, SUN1, OTOA, RNF216P1, USF3, SEZ6L, VASH1, ZNF665, SEMA3C, PJVK, CSNK2A3, SEMA4D, MTPAP, CRYAB, UTP11, SILC1, NCKAP5, SYNPO2L, LATS2,
TIPE3, SPATA16, PRSS12, AXDND1, OR5H6, RASGEF1B, LINC01599, SLC26A10P, TAS2R45, OR5T3, PKP2, TTC22, LY6D, C18orf15, STAU2, PCDHB16, DNAJC18, CSMD2, ZNF436-AS1, ZNF174, B4GALNT2, ZNF709, UNC79, TNRC6B, LOC100132356,
MYRF, DKKL1, TMEM181, PCDHGB1, PTPRS, EPHA4, LOC441228, GRID2IP, TCF4, PPP2R3A, LINC00598, SAXO1, BRPF3, AAK1, PLEKHH1, PLAA, PTBP2, ZNF597, HYKK, SLC17A5, SOHLH2, LOC100130938, KLHL20, ZNF812P, CT47A3,
APTX, ELAVL2, DAZ1, SLC2A9, CCNG2, GKN2, TEAD1, LAPTM4A, LOC100289060, STX6, DPY19L1P1, VAPB, RAP1B, MMS19, EIF5AL1, RERG, CNBD1, OSBP, ACO1, UBAC1, ZNF148, NLRP8, ZNF320, OCA2, OR5AC2,
NLRC3, FREM2, LRP8, EYA3, LINC01554, PDILT, ZNF211, SPIRE1, UBXN7, USP12, COIL, DOLPP1, PPFIBP2, VN1R1, BRAF, RNF34, C1orf185, OR4C45, BIVM, PPP1R15B, DTNB, LOC727799, C21orf91, ZKSCAN7, ACTR8,
ZNF257, ZNF680, FRG2, ZFP82, NTRK3, SPATA25, TERT, CD2, TTTY21, IMPG2, NYNRIN, SMNDC1, GPR82, DCANP1, PALMD, IL13, ZNF701, PKD1P1, PLCXD2, FAR2, KCTD16, ASZ1, TAS2R50, APP, LOC646890,
LCE3A, LOC100268168, MAGEA1, CCNY, SAP130, ANKRD40CL, GABRA2, CREB1, PMS2P9, PLPPR1, FIP1L1, JMY, FAM180A, CAMK1D, RPL34-DT, ITGAM, CHN2, TCF21, TAS2R19, WDR72, WBP1L, ZNF430, LOC401131, ITGA10, PRPF4,
PRLHR, GALNT10, SCYL2, M6PR, CLSTN2, ZNF610, RAB9B, RPL23AP32, RSRC2, THEMIS, CEMP1, GMDS, ZNF252P-AS1, ZNF826P, MRPS10, MSTN, IL36RN, LNX2, CD96, KRTAP9-4, KANSL1L, SMG1P1, GSAP, KCNIP3, ADGRB2,
TCFL5, MCTS1, DYRK1B, ZXDA, SLC30A4, SLC4A7, LOC388248, LIAS, LOC93622, DSPP, OR13F1, CCNB1IP1, FAAP24, YWHAEP5, OR52W1, HDX, ALDH9A1, CAB39, VPS4B, MXRA5, SIM2, SLC8A1, MBNL1, LOC401805, ZNF160,
TAF5, TNS4, ZNF623, VENTXP1, IFNG, ZBTB43, TNFSF4, EEF1A1P32, ZNF99, CYP2D6, SLA2, ANKRD18DP, HTATIP2, GPR18, LRCH2, PISD, KREMEN2, TRIM42, TK2, PPM1F, CAVIN4, MIER1, ZBTB41, CAGE1, ZNF431,
MAB21L4, ACTR2, CCNYL1, MRPL42P5, GNL1, SUPV3L1, PTGIR, SPMIP9, GAL3ST3, CLDN25, MINDY4, SEMA7A, SAA4, USP41P, IRS1, BCOR, GK2, OR52B4, NRIP3, SYT4, KIAA1958, ZNF510, CIRBP-AS1, POLE, YY2,
FAM106A, FOXN2, TEX55, ARHGEF3, ZFPM2, MXD4, SPANXN4, RBM46, SRRM4, SNX18, NFAT5, CYB5A, TSLIG3A, EDIL3, AGAP2, ZNF280A, MIP, FAM217A, OR5AP2, WHR1B, ADI1, DEFB107B, NR4A3, ATP4B, S100G,
ADAMTSL4-AS1, ZDHHC17, FPR3, SYCE1, COL10A1, EML6, SHBG, PCDHGA9, KANK2, SERPINB13, STYX, C1orf220, GAFA3, HSPB2, LINC00847, TMEM161B, OR5D16, MAB21L2, CHD9, TWF1, NOX5, GOLGA8IP, GPNMB, RNF38, ZNF280C,
VPS37B, ADAMTS17, BRDT, ZNF625, DCAF8L2, CD46, NETO1, ACSM6, FAM238C, GTPBP8, ZNF740, CCDC157, ZNF714, ZNF304, SLC36A4, ZNF700, CRYAA, DNAJC3-DT, TSPAN18, CPO, C14orf132, GABRB3, SLIT3, CPLANE2, ASTE1,
HTR3D, TAS2R8, SEC24A, NPTXR, PLAAT5, TMEM33, NMRK1, ZDHHC23, BAGE3, PDGFC, SIGLEC5, OXSR1, ATOSA, ADIPOR2, KRTAP4-2, FBXO33, FRMPD4, BAG5, LOC100129917, LINC02915, LINC01249, RBM15, OR10H3, LOC441204, BLOC1S6,
TOGARAM1, KCNB1, OR51A7, CBY2, MAML3, TMEM62, BRD10, ARHGAP42, GGA1, TMEM278, ZNF433, FGD4, HDIP1, HSF2BP, LOC100131479, DAZL, LINC02877, DEFB103B, KLHL35, LRP12, NHSL3, ZNF529, ZNF100, KIF5B, GLIDR,
BEGAIN, ATXN3L, PDP1, ZNF273, MBD5, MED30, SPATA7, ZNF215, SETD6, USP47, ARMC10P1, GPR173, NRAP, C9, MS4A12, SNX19, CDX4, TRIM61, OR8H3, LIN7A, ALDH3A2, SAYSD1, MRPL44, ZNF271P, SPAG11B,
CLDN4, WFDC3, TSSK6, PTPDC1, ADAM6, ATP9B, HAO2, TECTB, MAP3K2, RFXAP, HTRA4, PRKX, FLJ20518, CEP164, ZNF443, LOC644762, KIAA0825, HDAC11, ARHGEF25, RASGRF2, ZNF708, ACADSB, ZNF512, SUSD1, POC5,
LOC100129478, DPEP2, TP53INP1, TRIM43, LOC729222, ZNF595, TAS2R14, NR2C2, NSD3, POU5F2, MGAT1, GOLGA8J, WASHC5, TRIP12, HOXA9, ERVW-1, RAP2B, TMED6, LOC441666, ZNF654, NAA15, LINC00474, RAB40AL, VPS37C, RUFY4,
PCDHGA2, TRIM51EP, TRIQK, ARFIP1, LYPD4, SLC8B1, ZFP64, HIP1, SLC35E1, SMAD2, TXK, C10orf71, PATE2, HMGB3P22, SIGLEC1, RNF144A, GPR150, IL17RE, CBL, ZNF813, KCNQ1DN, JADE2, SUSD6, CS, ALPP,
PFKFB3, CCP110, LINC00619, ZNF829, SERPINB2, HOXC4, RBP3, DSG1, CAPN11, AMMECR1, ZNF833P, ZNF611, LINC00307, OR5I1, CELSR2, METAP2, ROBO3, DDX17, ZNF571, XRN1, SPATA6L, RHBDD1, CCSAP, PCDHGA3, TEX36-AS1,
ZNF385B, CCDC61, USP32P1, UBQLN4, NHLRC4, PGBD5, SEPTIN4, SAMD8, IL25, BAALC-AS2, TMEM213, ART4, ZMYM5, PXYLP1, RNASE9, NCOR2, PRAM1, KRT71, ZNF16, SLC11A2, DERL1, LINC01233, ASB18, H3C1, LOC646050,
LPAL2, ZNF550, ADAMTS4, DRC12, OR2D3, TNFSF15, LRTM3, TDRD9, NCKAP1, RAD9A, BLVRB, LOC441728, RHO, METTL22, MAD2L2, KCTD7, MYL10, ANKRD34A, PWARSN, TIGAR, USPL1, CLPSL1, KIF27, DNAJB7, PAG1,
PCDHGA7, SEC62, FYB2, HCG27, PDGFRA, ZNF56P, PRKCG, KDM8, ZZZ3, RAVER2, INTS4P2, GPR151, LMX1A, OR56A5, PHAF1, MSL3, PPHLN1, SH2D6, CACUL1, TCEANC, C1QTNF8, OR51F1, TAPBPL, TRIM66, STX17-AS1,
ZNF284, PANX2, ZFP57, HUS1, OR7G3, AP2B1, ZCWPW1, TARP, ANKRD31, F8, KATNAL1, ZCCHC8, ARHGEF9, LRRC55, ZNF77, AIDA, RHD, PKD1L2, DPY19L1, TRAPPC2, SCARB2, LINC01191, TRIM15, PTPN12, ZNF761,
DGAT2L6, ZSCAN2, RBM12B, IGHMBP2, ZDHHC21, F11R, ANGEL2, OR9G9, NDST4, WBP2NL, MFSD6, ADAM7, FAF2, HSH2D, OIT3, SLC45A2, DPEP3, OR6K6, CPEB3, RRP15, ZNF468, ZKSCAN5, NPAT, TBC1D26, ZNF778,
ITGAV, CCDC3, REG4, TBC1D32, PACC1, PRKY, FOXD4L3, STAM, DNM1L, TTLL13, OVOL1, G6PC1, BTN1A1, OR8D2, LRRC3C, ZNF736, ZPBP2, TAF7L, CRTC3, HOXA7, APCDD1L, BTNL9, ADAD1, PAPOLG, TTTY7,
TXN2, IGF2R, STX17, NUDT6, CNN2, SEC22A, ST18, GOLGA2P3Y, LINC02880, GLRX, HNMT, OR4A47, NPS, SUCO, SUCNR1, TM6SF2, LOC100130071, LRCH4, ST7-OT3, LOC391322, TNFRSF10D, ARL5B, OR6K3, LINC00334, WSB1,
CEACAM19, NBR2, AZIN2, DIP2B, OPN5, ADH1A, CRACD, LINC02875, OAS2, ZNF733P, SIRPD, REP15, UBA6, SNX15, ZNF208, ADCY10, LOC649305, STAT3, RPL7, TCF15, IQCF5, LINC01089, EXTL1, MARK1, RAB5B,
CRLF3, HOXD9, ZNF229, GOLGA8EP, MOB1B, MTLN, DLG5, ACCSL, SOX18, EI24, ZBTB16, INHBC, RC3H1, CFHR1, PCNX2, ORC5, LINC02693, ALS2CL, APOLD1, ARIH2, PLLP, STX2, NFKBID, EPHB1, EMX2,
LINC00999, C11orf52, ZNF705D, MEX3D, BMPR2, IFT70B, BTNL8, OR2L8, BTN3A3, PIAS2, PPM1G, ATG4A, NCBP1, OXSM, CARMN, LCE1F, N4BP2, ZNF705A, SNRK, IL16, PRSS55, AGFG2, GNRHR2, CFAP95, GOLGA6L5P,
MKNK1, GLCE, LOC254028, KRTAP4-6, PPP4R3A, TLX3, ZNF43, PNPLA1, CRAMP1, ZNF547, KBTBD13, SOWAHC, HELB, LILRA1, TONSL, RAB3D, CHD2, STC2, ACVR1C, ZNF479, STXBP5, GK5, STX3, CSE1L, ANKIB1,
ZNF782, F7, POLR3GL, KLRK1, FMN1, S1PR4, ZNF676, OXLD1, LTB4R, SLC25A53, SETD2, CCR5, KLF16, RIMKLB, QTMAN, DDX59, ZC2HC1A, AFF4, ZNF768, UXS1, BTNL2, SLAIN1, SSTR2, RESF1, LGALS9B,
SLC30A5, ZNF551, CAPN8, ACR, SNHG7, COL16A1, LOC90246, KIT, GRB7, FCRL1, ZKSCAN8, ZNF843, MRPL30, BPNT2, EIF4ENIF1, EXOC4, DNAJC3, KLF3-AS1, PLS1, ZC3H4, LAMB1, ZNF449, ZNF626, EDEM1, PTP4A2,
ACOT6, CLEC12A, TNFAIP3, TTLL3, GTF2IRD2P1, ZNF280B, TCL6, GOLGA5, EIF4E3, SPRED3, NFIB, RIC1, PLEKHG7, CCND1, SEMA4C, CELF5, ERVV-1, CCR9, NAA40, GCNT1, HSPG2, NANOS1, KRTAP20-3, XPO1, CCDC183,
SLC71A1, PGBD3, OGA, PIK3R4, AACS, ABCC13, ADAM29, PRSS48, PPBPP1, ZNF670, ELMOD2, PLGLB2, LINC00239, CCDC169, TREML2, OR52R1, DISP3, LYST, KPNA3, AKIP1, PCID2, SYT14, OR1D2, UBE3C, ATXN1L,
LOC645752, RUNX3, MYPN, LRRC52, SRP72, FHIP1A, TMEM242, LINC01126, RPL13AP20, C9orf43, FAM149A, HEY1, ZNF429, ADGRV1, HSF2, UBQLN1, ZNF92, VWDE, ZNF776, UTP14C, PRKACA, ZNF311, TNKS, ENAH, GRPEL2,
ATF5, TRPA1, RMND1, G6PC2, ZBTB46, KLK9, PHF13, FAM234A, GLE1, PDE3B, CSNK1A1P1, NECAB1, PHF20, DNTTIP2, UNC93B5, S100A3, CLLU1, RAB2B, MED13, HMGXB4, SLC49A4, RNF183, OASL, SLC39A14, GPR142,
WDR75, SUCLA2, DENND6A, RYBP, SLC46A1, ZC3H8, ZNF702P, SLFN13, ZNF318, TAS2R46, FAM107B, ALPK1, ZNF799, ARSH, ADGRF1, ZNF66, ZNF439, SPANXN2, LOC642943, LOC100132261, UBE3A, PPP2R5C, PCSK4, STK38L, TUBA1C,
PCDH8, RBAKDN, ABRAXAS2, USP30, SLC41A2, ZNF728, HGD, LRRC43, TOMM22, KTN1-AS1, SENP5, OVCH1, PPFIBP1, MAFB, TAS2R10, OR6N2, TMEM74, ZNF30, UBE2Q2P1, BHLHE22, FAM204A, GSK3B, DEFB123, GGN, FMNL2,
TENT5B, DNAJB14, ALS2, LAIR2, SSMEM1, SNX12, PHF20L1, TMEM132D, VSTM1, LINC00593, CNTFR-AS1, FBXO28, KDM4A, LOC441455, GUCY2GP, ZNF141, ZNF197, LINC00668, SCHIP1, SS18, RER1, FADS2, PPY, ZNF674, ETFDH,
NOL10, PXK, IL21, UGT3A2, FRMD1, SLC16A4, OR2M7, SLC16A7, KIRREL2, CSKMT, NSUN3, CD5, LOC100289230, CYP4F11, IRF2BP2, KRTAP10-10, TRIM22, BAALC, DRC5, OR5B17, KRTAP12-2, PPP1R2B, TRPC6, CES4A, TMEM150B,
TBPL1, ABCC9, TXNDC17, C12orf56, TUBA3E, SLAMF7, MICB, FAM194C, ZNF546, SNHG29, MVD, RAP1GAP2, NME8, TCP11L2, PTHLH, PCDH7, CHMP5, TRPS1, CYP4F12, SIGLEC6, RPRD1B, HIGD2B, PDE10A, ADAMTS3, KNOP1,
DKFZP586I1420, PHYHIP, KLRG1, ZNF730, ZNF613, CCL14, ANKDD1A, PICSAR, LOC283861, OR52E2, HPSE, ZNF486, GXYLT2, PPP1R12A, ANGPT4, MROH1, RANBP6, UBE2H, EPB41L5, ZNF688, USP32P2, BCL2L15, RPS9, PCK1, FAM76B,
USH1C, SPMIP10, TRMT6, MKNK2, HCN3, MARK2, CAMK4, CSPP1, CAND1, ZBTB2, MAST2, NEK9, ZNF962P, TPT1P13, CASC15, TNKS2, DGCR8, TMEM128, CRPPA, AGBL2, NCOA3, USP49, SPINDOC, LOC284648, C4orf33,
B3GNT6, SPO11, NIPA1, TRIM35, RAX2, GINS1, B4GALT1, RABEP2, ZSWIM5, ATF7, RWDD4, OPCML, PSG11, SERPINB3, TMEM184B, LOC653602, PGM5, CECR2, PAPPA2, POLK, SERP1, ICOS, FAM151B, LAMC1, RPLP2,
C9orf72, MCEMP1, AMY2A, SWT1, IRF4, SLC9B1P1, CASP12, RDH5, ALPK2, MIRLET7BHG, NOS2, PLRG1, XRCC4, RBCK1, BCLAF3, DCDC1, ZNF85, NHLH2, MTCP1, HOXC12, DTD2, LCN15, INTS7, ZNF223, HTR3A,
PARP11, CAPS, TASOR, TAP2, CCDC32, PCDHB6, ZKSCAN3, ZNF614, F3, PVRIG, CYSLTR2, GALC, SUN5, FGFR1, TMEM106B, PAX5, IL6, ZBED8, SETD5, B4GALNT1, LLGL1, TCEA1, ZNF337, CCDC158, RAB6A,
POP1, GCSAM, HCFC2, HECTD4, PRPF18, TMUB2, IFNAR1, NRBP1, ESR2, SPATA31D1, HMGN3-AS1, ODF4, DPH5, ZNF880, TADA2A, SIAH2, ANKRD22, FMNL3, RNF222, ATP8A2, BSCL2, PSORS1C1, ZNF117, ARL15, LOC728470,
SLC60A2, MTMR12, PAFAH2, ZC3HC1, ZNF737, PIP, ATG3, LOC341378, PPARG, CXCR3, FGFR2, GRXCR2, LINC02909, TREH, TMEM198, KRTAP9-8, CLCN1, GPR179, BTBD8, GLYATL1P2, VPS29, STXBP4, LEFTY2, TPP2, CHST15,
DIS3, NPBWR2, EPN3, ZNF488, SNCA, PCGF3, NBEAL2, KCNMB4, RALGAPB, LINC00261, ZMAT3, ZNF154, GPR15LG, MAGEC1, USP27X-DT, PIK3AP1, C16orf96, SLC14A1, POLD4, JAKMIP1, ALDH1A2, FOXN3-AS2, GGT5, TPD52, ALG10,
SMOC1, RXFP4, LMAN2L, ZNF563, PIK3C2A, ACTR3, SAXO2, EFNA1, LCK, TMSB4XP8, NR2F1-AS1, TNRC18, LOC729859, CRHR1, IFI6, LIMS3, TMEM120A, MUCL1, ARMS2, F9, CES3, SLC52A3, MFAP3, PHTF2, CELA1,
TASOR2, MAPK8, FDXR, ZHX1, BRWD3, KPNA5, RPSA, LONRF1, APC, DNAJC25-GNG10, TOX4, AP3M1, SLITRK3, KCNK16, AKAP6, RBBP6, RHPN2, PYHIN1, CDC27, BPTF, FBP2, GNAT2, TCF12, ZNF235, TIAM1,
ECT2L, ENOX2, DCUN1D3, RTL3, ZNF682, ARID3B, PRDM6, IKZF5, FAM209A, MIGA2, MED26, WDR36, ICE1, NLRP14, ADAMTS1, FAM131C, VSTM4, DOK2, THADA, PINLYP, SALL4, RASGRP3, SSTR5, HDAC4, BMAL2,
IL10RB, PIK3R3, ZNF20, HERC2P4, ZNF765, OR9G4, GFRA2, DIXDC1, CD164L2, LURAP1L, FRYL, ZC3H11D, LOC646870, RUFY3, POPDC3, OR8H1, LOC340085, GPHA2, ZNF286A, ZCCHC10, TAL1, PLG, SLC52A1, YWHAE, RIGI,
LOC100132249, CSNK1G3, ZNF195, PTPRG, ZNF324, ZNF155, ZFAND3, KDM5B, SGK1, FAM90A1, EN1, ZNF649, ARL4C, ATXN7L3, TWNK, VXN, AR, QRSL1, KCNT2, PLPP6, KRT16, SLAMF1, FASN, FIGLA, CRYBA4,
RO60, AGR3, SIM1, SPAG4, POLI, FAM217B, PERM1, GPR3, OR6M1, OR10R2, CFAP20DC, RCBTB2, RABGAP1L, LOC730110, EIF2B3, APPL2, GSG1, NANP, ELF2, RFX7, WAPL, PDZRN3, CCDC112, ASPN, MAP3K1,
ZFP69B, SPANXN3, CD70, GDPD4, LRIT2, EPSTI1, RXRB, WNT5B, MPP4, DCPH1, DOCK7, SERPINA10, TMCC2, ST6GALNAC5, PGA3, ZNF492, OR51G1, RICTOR, TWIST1, CASS4, PEX11B, OR1A2, EDN3, ZNF600, PIK3R2,
MSRA, TPCN2, FASTKD3, TEX261, SMR3A, CLIP1, ZACN, TAFA2, UBE2DNL, WFDC13, MRPL49, ABCA9, CCN4, AHCTF1, NFIA, SLC25A36, RGS8, TBC1D17, GMCL2, BTN3A1, KLF4, TPT1P8, CRBN, ASXL2, NBAS,
CYP1A2, ARHGEF38, ATP5PB, LINC00515, MAPK10, MROH2A, VPS41, NREP, GJA8, DISC1, OR11H12, MAP2K7, FGF5, CD300LB, PRPF40B, HEMGN, DEFA5, ZNF283, AFDN-DT, BLID, ZNF532, PCDHB19P, SMG1, ELAPOR1, KLHL15,
SEC22C, ZEB2, EPC1, RNF141, ZNF525, PTEN, RCSD1, REC8, OR6Y1, PIGF, CHURC1, SHISA9, NKTR, GPBAR1, NBPF22P, DCUN1D1, SPATA1, SLC51A, MAPRE1, SPPL2A, VANGL2, SI, ZNF491, LIAT1, TP53TG5,
GOLGA6L9, OR2T12, INTS5, ZNF530, BLMH, MIPOL1, COL22A1, PDS5A, PFKFB4, SEMA3E, TMIGD1, PRG2, PRAC1, OSBPL5, LOC284825, MYH11, INHA, TRMT10B, STRA6, LHFPL1, ZFAND2B, SH3TC1, RBM18, ST6GALNAC3, RFX5,
BAIAP2L1, JADE3, IFT56, C7orf25, YEATS2, IL13RA2, TSSC4, NKAIN1, MIR100HG, HSFX1, CD37, HIBADH, TBC1D20, PSME3, MIR99AHG, MARCHF8, EXOG, TSC22D1, RHOD, INE1, LOC643441, CFAP44, LRRC3, ZNF24, SFSWAP,
TESK2, TSSK3, MYH13, SLMAP, LINC00917, MAFIP, SMIM22, GLMN, EIF2S1, ANGPTL7, LBP, HMGA1, VRK2, FAM186B, BET1, CYP4A11

Set: SP in caudal hippocampal proper
